# 'de novo' UMP biosynthetic process

Organism: Mus musculus
Source: Gene Ontology annotations
Aspect: biological process
Evidence codes: IDA direct assay; IEA electronic annotation; IMP mutant phenotype; ISO sequence orthology

The chemical reactions and pathways resulting in the formation of UMP, uridine monophosphate, starting with the synthesis of (S)-dihydroorotate from bicarbonate; UMP biosynthesis may either occur via reduction by quinone, NAD+ or oxygen.

Genes annotated directly (3):
- Dhodh (dihydroorotate dehydrogenase): involved in, IMP PMID:30449682; IMP PMID:6249586; IEA
- Cad (carbamoyl-phosphate synthetase 2, aspartate transcarbamylase, and dihydroorotase): involved in, IMP PMID:33771897; IEA; ISO PMID:25678555
- Umps (uridine monophosphate synthetase): involved in, IDA PMID:2419341; IMP PMID:6154574; IEA

Identifier: GO:0044205
Synonyms: 'de novo' UMP biosynthesis
Parent terms: is a UMP biosynthetic process
